IRX5 (iroquois homeobox 5)
Homo sapiens, ChEA3 tissue library, urinary

Content: genes co-expressed with the factor in samples of this tissue

Co-expressed genes (300):
CELSR2, IRX3, LMO1, PITX1, RHOV, FOXN1, KRT4, AC007742.3, ELOCP26, REEP4, SACK1C, SLC25A5P4, FABP12, CSK, USH1G, COASY, NRARP, CYMP, MARK2, LGI3, KLRG2, RP11-347H15.1, RP11-61D1.2, CASP1P2, KRT15,
KRT13, LGALS7B, BARX2, HES2, DAGLA, RP11-368J22.2, GM2AP1, PRYP3, NT5M, DUX4L7, DUX4L20, DUX4L22, DUX4L23, DUX4L24, MBD2, DSG3, TTLL12, RP11-23B5.2, IPPK, CDY5P, CDY9P, RP11-603B24.2, GBP6, BICD2, LY6D,
HR, PRY, VSNL1, ZNF777, SMCP, ZMYND15, PGLYRP3, KCNK7, PKP1, DUX4L8, PITPNM3, ZNF653, SFN, GABRQ, H3-4, GNB2, NAA80, ATP5MF-PTCD1, PGBDF, RPL31P53, PACSIN3, HNRNPUL2-BSCL2, S100A8, MINK1, S100A9,
ALOX15B, TMEM79, TRIM29, HS3ST6, KRT5, MAP7D1, RP13-362E11.3, ZNF77, TLE3, OTX1, HSPB1, CENPB, AC007192.4, FXR2, TECR, GNAI2P1, CLTB, RP5-1033K19.2, AC012078.2, RNPEP, CARD18, ZNF750, RP11-364L4.1, SULT2B1, NMU,
MMP28, ADH7, MARCHF5, AC010677.5, CCDC22, FABP5P7, LYPD3, THAP11, AC087651.1, RNASEH2CP1, TSSK6, UBAC1, KEAP1, MON1A, WRNIP1, CT45A10, C10orf95, RP11-72M10.2, RP1-20N18.10, CDC42EP1, ELL3, RP11-80H5.5, MFN2, ALKBH5, ZBTB7A,
OTOP3, OR7M1P, RP11-373A6.1, P2RY2, SMPD2, RNF103-CHMP3, NLRX1, FXYD6P1, NXPH4, NR1D1, FBXL14, CRACDL, UQCRC1, DSC3, PKMP1, DDX54, SF3B2, SERPINH1P1, TFAP2B, RPS6KA1, HSPBP1, EN1, IRX6, WNT10A, RPS2P25,
RNF10, PKP3, RAD23A, UQCRFS1P1, AC129492.1, RPLP0P6, RNF19BPY, CALML3, TSC22D4, MYPOP, JUP, ANO7L1, CSTF2, RP11-815J4.5, KRT16, SLC25A3, RARG, PIK3R2, ZNF385A, RHOD, HTRA2, LENG1, ZBTB7B, CTD-2026G22.1, UBN1,
ZNF219, ARFIP2, GSTP1, RP1-4G17.5, EFNA3, TMPRSS13, ZFP91-CNTF, FOXL2, ZNF622, GOT2, DCTN1, TBC1D22B, EIF4G1, UBE2M, H3C4, PRSS12, AMER1, CLUH, ZNF296, KCTD1, RP11-762I7.5, EPHB3, RPL39P31, FBRS, IRX2-DT,
PPP1R3F, DCTN2, DOLPP1, PRICKLE3, CYCSP6, IER5, CT476828.15, CT476828.7, CT476828.8, PCIF1, FRG1, CCDC47, MSGN1, F12, RP11-416L21.2, OTUD5, CARD10, THRA, DLGAP5P1, TNRC18P2, PRODH, RP11-191A15.1, HNRNPLP2, SPTBN2, LA16C-3G11.7,
SREBF1, THAP4, RP11-696N14.3, CASZ1, AAMP, WNK4, DNAJA2, RPL10L, PRR7, MAPKAPK3, RP13-128O4.3, SSX14P, OAT, EEF1A1P10, RP11-109P14.8, ZNF282, ZNF775, RPL3P2, INTS5, DBX2, AUP1, JAG2, RNF19BPX, RP11-754I20.1, DVL1,
ANXA8L1, BCL11A, VPS25, LDHAP7, SLC1A3, GAPDHP63, GJB5, CLEC2A, RP11-774G5.1, RP5-905H7.4, RP11-565P22.6, CTU1, DSP, DDX23, SMAGP, CYSRT1, ZNF524, PKMP2, POU2AF2, ANXA11, FABP5, YBX1, ACTBP11, RABGGTA, RP11-39C10.1,
ACTN4P1, MICALL1, DBET, SHB, RP11-599B13.6, SOX9, INTS9, MAGEE1, ARF6, CRYBG2, PRDX5, PRCC, ARAF, LMTK3, RP11-432M8.17, MAPKAPK2, CSTA, SETD1B, RP11-296A18.5, RP11-615I2.3, GRK6, ZC3H4, MAFA, AHDC1, VPS18
